MITF (melanocyte inducing transcription factor)
Homo sapiens, ChEA3 tissue library, upper GI

Content: genes co-expressed with the factor in samples of this tissue

Co-expressed genes (300):
ZNF106, GPX3, PALLD, DUSP3, ARRDC4, CCN5, PDK4, TXNIP, PRUNE2, TLN1, SORBS1, NACC2, IRS2, STON1, DOCK11, SYNPO2, ANTXR2, MBNL1, LPP, MAOA, KCNMA1, TLR4, NT5DC3, FKBP5, AOX1,
STAB1, TACC1, C3, TNS1, PPP1R12B, CACNA1H, HSPB7, PRELP, HNRNPCP1, AQP1, DAAM2, SMTN, ADCY5, ZBTB16, LAMA2, GSN, SOD3, NIBAN1, HIPK3, GALNT15, ITGA7, TMEM252, TMTC1, JPH2, IL6R,
TGFBR2, TMEM47, HSPG2, POPDC1, IGSF9B, RP11-548K23.11, LRP1, AC013264.1, VIT, CRIM1, PCDHGA7, HMCN1, VWF, SORBS2, GALNT10, SVIL, ITGB3, AC008280.1, CSRP1, TGFBR1, CHRDL1, C7, PGM5, CCDC69, GPD1L,
RP11-295B17.6, STAT5B, CCN2, CTD-2528L19.3, RP11-41L14.1, RPL7P31, IMPA2, FLNC, RP11-644F5.17, ITGA1, CLIC4, MAMDC2, CNN1, SAMHD1, RPS3AP43, CHMP7, CALD1, ATL3, TNXB, IL6ST, AHR, RPS13P2, MYH11, RHOB, ID2,
AC004692.5, OTX2, SYNE3, PTPRS, ITPKB, GIMAP6, HLF, CEBPD, PMS2P5, AXL, EIF4EBP2, HAUS6P1, GAS7, EPHA7, AC096949.1, KLF9, PLIN4, BMP3, RP11-34P13.15, ITGA5, ZBTB47, MCAM, SYDE2, KIF4B, FLNA,
PPIAP11, PIP5K1C, P2RY12, HSPB8, ASH1L, ITPR1, C1QB, ABCA1, GLUL, FSHR, LRRFIP1P1, RP11-47G11.2, BLTP3B, LAMB2, RBMX2P5, GUCA1B, TAGLN, RAP2CP1, CH17-296N19.1, MSRB3, TPM2, MYOC, PKD1, SPATA31F1, FGL2,
CYBRD1, RASSF2, NRP2, MPRIPP1, CYP2D8P, COL12A1, OR13D1, AC104131.1, NUS1P3, ACTN4P1, RP11-173E2.1, SFRP5, RP11-218F4.2, FBXO31, S1PR1, RHOQP3, F13A1, SERPINA5, CCR1, DGKH, FOSL2, CMKLR1, RP11-545A16.3, RCC2P4, ITGA9,
ST3GAL1, ACACB, NKD1, SKI, CD163, LGMNP1, AC093716.1, HGD, RP11-295K3.1, CRY2, ZHX3, ARHGEF17, AC013461.1, ANXA10, LTBP1, DMD, KLHL38, ATP5PBP5, JMY, H4C5, DPEP2, GDF15, COL8A2, CTD-2651B20.4, NRXN3,
ITGAM, TIMP3, PPP1CB, MYZAP, CBX7, SPINK1, BCL6, AHNAK, RP11-114M1.3, KCNMB3P1, FZD4, SETD2, GJD3, AP000563.2, CD163L1, SPEG, PBXIP1, MXRA7, FBXO32, LDLRAD4, MACF1, MRC1, PDE5A, GOLGA2P11, ANO2,
PPP1R16B, CASQ2, ANKS6, FOXO3B, NR2C2, DGKG, PYGB, C4A, LAMC1, ATP2B4, DOCK6, CRTAC1, TNS2, CSMD2, ZFYVE9, LONRF1, FAM120A2P, RP11-278C7.1, ERRFI1, CHST15, TBC1D16, PDE3A, PIK3R1, MLPH, PREX1,
MICAL2, WBP1L, CYBB, USP9X, GPR150, MLX, IL1R1, AQP7P4, RASSF3, PEAK1, GXYLT1P3, PGR, KCND3, PKD1P5, TRAF3, ADH1B, TRAK2, SPSB1, KCTD10, CRISPLD2, SRF, SLC22A8, IRAG1, RPS4XP22, PCDHGA4,
TLR6, POPDC2, MAOB, RFFL, SPATA20, DENND4C, COL4A6, WWTR1, SUN2, CYP2C19, ARHGAP5, KANK2, RPL7L1P9, SHISAL1, GIMAP8, ZNF624, AC004945.1, FPR3, NRGN, RP11-805F19.4, C1QC, SLMAP, SIGLEC1, APLF, IGF2R
